Organism: Saccharomyces cerevisiae S288C
Source: Gene Ontology annotations
Aspect: biological process
Evidence codes: IMP mutant phenotype

Genes annotated directly (4):
- RAD3 (TFIIH/NER complex ATP-dependent 5'-3' DNA helicase subunit RAD3): involved in, IMP PMID:10713167; IMP PMID:9799251
- SSL2 (TFIIH/NER complex ATPase/helicase subunit SSL2): involved in, IMP PMID:10713167
- TOP1 (DNA topoisomerase 1): involved in, IMP PMID:2902925
- TOP2 (DNA topoisomerase 2): involved in, IMP PMID:2902925

Further genes annotated to more specific terms (3):
- HED1 (Hed1p)
- HST1 (histone deacetylase HST1)
- HST2 (histone deacetylase HST2)

GO term: regulation of mitotic recombination
Any process that modulates the frequency, rate or extent of DNA recombination during mitosis.
Identifier: GO:0000019
Parent terms: is a regulation of DNA recombination
Regulates: regulates mitotic recombination
Child terms with annotated genes: negative regulation of mitotic recombination (3); positive regulation of mitotic recombination (1)
